Organism: Homo sapiens
Source: Enrichr library Virus-Host PPI P-HIPSTer 2020
Set type: human proteins that interact, or are predicted to interact, with a virus or viral protein
Resource: http://phipster.org/

Genes (46):
ANKUB1 AP2A1 APP BAG3 BAG6 CDK2 DDI1 EP300 FAF1 GRB2 HERPUD2 HGS ISG15 ITGA4 RAB39A RAB39B RAD23A RAD23B RBCK1 RPS27A SFN SHARPIN SPTAN1 TERF1 TMUB2
UBC UBL4B UBQLN1 UBQLN2 UBQLN3 UBQLN4 UBQLNL UBTD1 UBTD2 UHRF1 UHRF2 USP48 VCAM1 VHL YWHAB YWHAE YWHAG YWHAH YWHAQ YWHAZ ZFAND4

Gene list: Cercopithecine alphaherpesvirus 2 large tegument protein (gene: UL36)
